3'-5'-RNA exonuclease activity
Xenopus laevis, Gene Ontology annotations

Catalysis of the sequential cleavage of mononucleotides from a free 3' terminus of an RNA molecule.

Identifier: GO:0000175
Synonyms: 3'-5' exoribonuclease activity; 3'-5'-exoribonuclease activity
Parent terms: is a 3'-5' exonuclease activity; is a RNA exonuclease activity, producing 5'-phosphomonoesters
Child terms with annotated genes: poly(A)-specific ribonuclease activity (10); exoribonuclease II activity (2); poly(U)-specific exoribonuclease activity, producing 3' uridine cyclic phosphate ends (1)
Aspect: molecular function
Evidence codes: IEA electronic annotation; ISS sequence or structural similarity

Genes annotated directly (3):
- usb1.L (U6 snRNA biogenesis phosphodiesterase 1 L homeolog): enables, ISS; IEA
- dis3l.L (DIS3 like exosome 3'-5' exoribonuclease L homeolog): enables, ISS; IEA
- cnot7.S (CCR4-NOT transcription complex subunit 7 S homeolog): enables, ISS

Genes annotated directly: enables, IEA (12):
- rexo2.L (RNA exonuclease 2 L homeolog)
- exosc10.L (exosome component 10 L homeolog)
- eri2.L (ERI1 exoribonuclease family member 2 L homeolog)
- exd2.S (exonuclease 3'-5' domain containing 2 S homeolog)
- isg20l2.S (interferon stimulated exonuclease gene 20kDa like 2 S homeolog)
- dis3l2.L (DIS3 like 3'-5' exoribonuclease 2 L homeolog)
- dis3l2.S (DIS3 like 3'-5' exoribonuclease 2 S homeolog)
- dis3.L (DIS3 homolog, exosome endoribonuclease and 3'-5' exoribonuclease L homeolog)
- eri1.L (exoribonuclease 1 L homeolog)
- eri3.L (ERI1 exoribonuclease family member 3 L homeolog)
- eri3.S (ERI1 exoribonuclease family member 3 S homeolog)
- exd2.L (exonuclease 3'-5' domain containing 2 L homeolog)

Further genes annotated to more specific terms (9):
parn.L cnot6l.S cnot8.L cnot8.S parn.S noct.S noct.L cnot6l.L pde12.S
